Streptococcus thermophilus LMG 18311: curated Gene Ontology annotations
Source: UniProt-GOA
Evidence codes: EXP inferred from experiment; IDA direct assay; IGI genetic interaction; IMP mutant phenotype; IPI physical interaction; ISS sequence or structural similarity

negative regulation of DNA-templated transcription (biological process, GO:0045892)
- mecA (Adapter protein MecA): involved in, IMP PMID:22287513

riboflavin transport (biological process, GO:0032218)
- ecfT (Energy-coupling factor transporter transmembrane protein EcfT): involved in, IGI PMID:23359690
- ribU (Riboflavin transporter RibU): involved in, IGI PMID:23359690
- ecfA2 (Energy-coupling factor transporter ATP-binding protein EcfA2): involved in, IMP PMID:23359690
- ecfA1 (Energy-coupling factor transporter ATP-binding protein EcfA1): involved in, IMP PMID:23359690

ATP hydrolysis activity (molecular function, GO:0016887)
- ruvB (Holliday junction branch migration complex subunit RuvB): enables, EXP PMID:36002576

L-phosphoserine phosphatase activity (molecular function, GO:0036424)
- serB (Phosphoserine phosphatase): enables, EXP PMID:25848029

guanine phosphoribosyltransferase activity (molecular function, GO:0052657)
- hpt (Hypoxanthine-guanine phosphoribosyltransferase): enables, ISS

hypoxanthine phosphoribosyltransferase activity (molecular function, GO:0004422)
- hpt: enables, ISS

identical protein binding (molecular function, GO:0042802)
- dtpT (Di-/tripeptide transporter): enables, IPI with UniProtKB:Q5M4H8 PMID:23867627

protein binding (molecular function, GO:0005515)
- dltB (Teichoic acid D-alanyltransferase): enables, IPI with UniProtKB:Q5M4V3 PMID:30283133
- dltC (D-alanyl carrier protein): enables, IPI with UniProtKB:Q5M4V4 PMID:30283133

riboflavin transmembrane transporter activity (molecular function, GO:0032217)
- ecfT: enables, IGI PMID:23359690
- ribU: enables, IGI PMID:23359690
- ecfA2: enables, IMP PMID:23359690
- ecfA1: enables, IMP PMID:23359690

plasma membrane (cellular component, GO:0005886)
- ecfT: located in, IDA PMID:23359690
- ribU: located in, IDA PMID:23359690
- ecfA2: located in, IDA PMID:23359690
- ecfA1: located in, IDA PMID:23359690
